Transcription factor: BACH2 (BACH transcriptional regulator 2)
Species: Homo sapiens
Database: ChEA3 tissue library, circulatory
Content: genes co-expressed with the factor in samples of this tissue

Co-expressed genes (300):
CNR2 MACC1 KLRK1 BCL11A CTD-2521M24.4 GCNT3 SLC36A2 MEFV MYO15A RP11-503N18.5 MOGAT3 TRIM72 ZBTB8B CDKL1 LYPD5 MARVELD3 GPR35 ZNF835 KCNG4 FAM186A ZNF268 KCNJ14 RASGRP4 CNDP1 GSDMA
CHST5 CADM1 PLD5 ACVR2B AICDA TAT PCDHB1 LRRC19 ABHD1 IGHVII-20-3 LGI1 B3GAT2 ANKS1B ADGRD2 SRARP PHACTR1 ADD2 SLC25A45 LINC03042 ONECUT3 ZNF121 SPATA17 RP11-15G8.1 RP4-701O16.5 RP5-1198O20.5
BCL2L14 DDX25 BTN3A2 CCNB3P1 SCYL3 RNF157 ZNF333 RP11-687F6.4 TLR10 STAC2 IQCN AC000367.1 RP11-382D8.5 RP11-617J18.1 RP11-484L7.1 GABRG3 CA5A SLITRK5 CFAP251 UNGP1 RIC8B IZUMO1 TMEM266 VDAC1P8 GBP1P1
FFAR2 CYP1A2 ELAVL3 RP13-93L13.2 RP11-358L22.2 PAQR8 ZNF114 CTSW RP5-994D16.11 DCD RSKR MTHFD2P1 POU2F3 FAM124A IAPP AC010287.1 IBA57 GSTO2 FUT2BP EIF5AP2 RHBG THRB CA6 RP11-58E21.1 RP11-34P1.1
RIC3 CCT6B ZNF99 CDHR4 TMEM105 KB-1980E6.2 LIN52 CTC-479C5.12 TTC22 RP11-231P20.2 SYT14 C2orf68 RP11-209M4.1 PDZD7 ETFBKMT ZNF284 EML6 RASSF6 ST8SIA1 CYP3A5 CHDH RP11-339B9.1 AC019109.1 CACNA1A OLA1P2
NPAS3 PAN3 CDC20B CAPN12 CCR4 PXYLP1 AC002429.5 CPB1 RIMS2 LLNLF-187D8.1 RPSAP36 CEP43 PLA2G4D CRPPA CELF4 C1orf167 MLLT3 RP11-570L14.1 CA14 KCNH6 MIXL1 RRN3P3 RPS6KA6 PHACTR3 ZBTB8A
RP11-451G4.2 UQCRHL ARHGEF26 GPM6A GIPR RP11-111M22.2 KLHL35 PPIL6 AC007040.11 ZNF385C ZNF662 CTC-543D15.1 HNF4A AC016712.1 PEAK3 SLC24A2 RIPPLY3 CNNM2 CDH7 GPR157 TBXA2R SLC35F1 ZNF280B EFCAB11 PER2
CCDC170 LILRA5 CCDC158 RPL21P135 CTB-159G17.3 SENP7 MS4A10 TMEM68 FAM76A ITPRIPL1 ZNF396 SULT1A1 BCORP1 DCAF4L1 TSLIG3C FCRL2 SUMO4 ARID3A MARCHF6 CICP27 AC013474.4 PLEKHS1 KLHL34 ALG14 SKIDA1
PGBD5 ZNF688 AMER3 MSR1 NOG C12orf60 RASGEF1B PCDHA9 RP11-791G16.2 KCNT1 CRIPT MIX23 CFAP107 SIX3 ANKS4B AZU1 SV2C RP1-296G17.3 LUZP2 PPM1K VRK3 CEPT1 GEMIN6 KLK11 RP11-113I24.1
SLC60A2P1 C10orf67 SLC5A5 NCMAP TTC39C LCMT2 MINAR2 PATJ SLC25A48 RP11-10O17.1 AC006509.7 CNEP1R1 AP003068.18 PRRG3 TTYH1 RP11-154D6.2 KCNJ3 RP1-190J20.2 SLITRK2 NAALADL2 SLC7A9 SLC15A1 GJD2 CRB1 HYKK
FZD5 UBTFL9 GPM6B KLLN NR6A1 LDLRAD1 APOOL MDS2 ZNF738 RP11-354K4.1 UPB1 RNF222 VWA5B1 CTD-2369P2.10 PCDHA5 CHST12 SFI1 TCTN2 AP1M1 CELF5 FBXO48 STPG1 SLC3A1 DLX6 EEF1A1P31
MARCKSL1P2 PDGFA MYO3B BMP3 BCDIN3D PTGES3L PNPLA1 RPS13P2 MTCO1P25 OR51E2 HOMER2 RP5-928E24.4 TMEM144 RP11-492D6.3 TRAPPC2 TMC4 EIF3EP2 LYPD4 ADAM29 FAR2P1 CIROZ EIF4E GGT6 TTLL2 GRM3
